oxidoreductase activity, acting on single donors with incorporation of molecular oxygen, incorporation of two atoms of oxygen
Xenopus tropicalis, Gene Ontology annotations

Catalysis of an oxidation-reduction (redox) reaction in which hydrogen or electrons are transferred from one donor, and two oxygen atoms is incorporated into a donor.

Identifier: GO:0016702
Parent terms: is a oxidoreductase activity, acting on single donors with incorporation of molecular oxygen; is a dioxygenase activity
Child terms with annotated genes: 3-hydroxyanthranilate 3,4-dioxygenase activity (1); beta-carotene 15,15'-dioxygenase activity (4); 4-hydroxyphenylpyruvate dioxygenase activity (3); arachidonate 5-lipoxygenase activity (1); homogentisate 1,2-dioxygenase activity (1); L-tryptophan 2,3-dioxygenase activity (2); quercetin 2,3-dioxygenase activity (1); acireductone dioxygenase (Ni2+-requiring) activity (2); acireductone dioxygenase [iron(II)-requiring] activity (3); carotenoid dioxygenase activity (3); cysteine dioxygenase activity (1); indoleamine 2,3-dioxygenase activity (1); sulfur dioxygenase activity (1); 4-hydroxymandelate synthase activity (1); beta,beta-carotene-9',10'-cleaving oxygenase activity (1)
Aspect: molecular function
Evidence codes: IBA biological aspect of ancestor; IEA electronic annotation

Genes annotated directly (2):
- ptgs2 (prostaglandin-endoperoxide synthase 2): enables, IBA
- ptgs1 (prostaglandin-endoperoxide synthase 1): enables, IBA

Genes annotated directly: enables, IEA; IBA (4):
- alox12b (arachidonate 12-lipoxygenase, 12R type)
- alox15b (arachidonate 15-lipoxygenase, type B)
- LOC100494678 (arachidonate 15-lipoxygenase B)
- LOC100496875 (hydroperoxide isomerase ALOXE3)

Genes annotated directly: enables, IEA (9):
- ado (2-aminoethanethiol (cysteamine) dioxygenase)
- alox5 (arachidonate 5-lipoxygenase)
- bco1 (beta-carotene oxygenase 1)
- bco2 (beta-carotene oxygenase 2)
- bco2l (Putative ortholog of beta,beta-carotene 9',10'-dioxygenase (EC 1.14.99.-) (Beta-carotene dioxygenase 2) (B-diox-II), 1 of 1)
- cdo1 (cysteine dioxygenase type 1)
- ido2 (indoleamine 2,3-dioxygenase 2)
- LOC116408939 (hydroperoxide isomerase ALOXE3-like)
- rpe65 (retinal pigment epithelium-specific protein 65kDa)

Further genes annotated to more specific terms (11):
- hgd (homogentisate 1,2-dioxygenase)
- ethe1 (ethylmalonic encephalopathy 1)
- LOC100494108
- hpdl (4-hydroxyphenylpyruvate dioxygenase like)
- hpd-like.2 (4-hydroxyphenylpyruvate dioxygenase like gene 2)
- tdo2 (tryptophan 2,3-dioxygenase)
- adi1l (acireductone dioxygenase 1 like)
- haao (3-hydroxyanthranilate 3,4-dioxygenase)
- pir (pirin)
- hpd (4-hydroxyphenylpyruvate dioxygenase)
- adi1 (acireductone dioxygenase 1)
